ZNF488 (zinc finger protein 488)
Homo sapiens, ChEA3 tissue library, osteoblast

Content: genes co-expressed with the factor in samples of this tissue

Co-expressed genes (300):
CEP85, NUP160, PARP1, HNRNPK, WDR5, TIMELESS, SSRP1, CS, NUP188, ZNF887P, PRPF8, MCMBP, KCNJ4, KLHL23, RBBP4, ENTREP2, PFAS, POLE, MED22, MDC1, SUPT16H, RFWD3, FUS, SNRNP200, TMPO,
NOLC1, BRME1, DNMT1, PTBP1, TUBB, MCM3, MCM4, MED24, C4orf46, CKMT1B, KPNA2, CSTF2T, CDC25A, CCDC85C, HAUS5, WBP11, ZNF833P, IPO9, SF3A1, ORC1, KREMEN2, DHX9, UBR7, DNA2, NUP107,
COL2A1, MTA2, SMPD4, ERLEC1P1, RAD54L, SLC19A1, TRIM28, HNRNPD, CCAR2, LMNB1, ZNF853, WDR76, ACTB, ACTG1, DHX15, PKMYT1, MASTL, PRPF19, TUBA1B, POLR2B, NCAPD3, RNPS1, TOPBP1, UBQLN4, RP11-872D17.8,
MYBL2, MCM7, NONO, TMEM201, PATZ1, ELAVL1, KRT80, POLR1B, EZR, MCM6, CDCA7, SRSF2, POLD3, SF3A2, ZBTB42, CDK2, MCM10, NUP85, PKN3, EZH2, NUP205, KLF14, HNRNPAB, RRP1B, TICRR,
KDM4D, SF1, NUP93, E2F1, BLM, RAD21, NDC1, ILF3, FANCI, NCAPH, SAE1, NRARP, FANCA, LIG1, DTL, TTF2, PPP2R5D, PGBD1, RPA1, POLA2, RBBP7, PSME3, SMARCD1, XRCC5, CGN,
CENPO, SLBP, CBX5, ATXN10, NUCKS1, GEMIN4, MCCC2, SOX15, GINS1, TUBA1C, SCML2, CDC7, TFDP1, E2F2, SASS6, TOP2A, POLD1, CCNE2, LAD1, RECQL4, NXPH2, CHTF18, FTSJ3, CSTF2, CBX2,
PARP2, CSE1L, PDCD2L, CAD, KIFC1, MGAT5B, BRIP1, EXOSC10, UHRF1, CDC23, HASPIN, DDX12P, TATDN2, GEMIN5, MSLN, CDCA8, NOL11, FXYD6, DCAF15, HNRNPL, ZNF530, SENP1, MKS1, TACC3, CPSF6,
SMARCB1, SALL2, POLDIP3, ARHGAP19, GNAZ, TPX2, WDR62, RAD18, RBL1, MEIOB, KCNG3, RBMX, KIF2C, DDN, RP11-15H20.8, FANCD2, TRAP1, EXOSC9, NSD2, CCNF, MTHFD1, MYRF, MTFR2, TUBGCP4, RFC1,
FANCG, USP11, LRRC20, SUV39H1, MSH6, NUP62, MSH2, PTMA, NEMP1, YWHAE, CDC45, AUNIP, MCM2, USP1, XRCC6, DIPK1B, NUP153, XPO5, LTK, IGSF3, STMN3, RASSF5, SNRNP40, CHTOP, POLA1,
SMC3, GOLGA8H, EXO1, MCM5, GPC2, VANGL2, VGF, ZNF689, CEP72, GTSE1, DCLRE1B, HNRNPU, FGFR4, SF3B2, HNRNPA2B1, NOP2, E2F8, TMEM109, NCAPD2, LMNB2, EIF4A3, EFTUD2, CACNG6, DONSON, TAF5,
MELK, ACTR5, KHSRP, TDP1, DEPDC1B, RRM1, KIF4A, PRPF4, PRC1, FBXO5, HACD3, KIF23, HNRNPA0, HMGN2, TELO2, PHF6, TTLL4, INTS14, NFYC, BCAN, HPCAL4, NRGN, CHAF1B, EFNB3, PSMD11,
VASH2, CDC6, TMEM177, TTI1, CDCA5, ESPL1, BUD13, PRMT5, POLE3, ATAD2, SPAG5, INPP5J, GABRQ, NCAPG2, CDCA4, SLC22A31, INCENP, BARD1, TUBB4B, STIL, RP11-315D16.2, PLK4, INTS7, MCIDAS, ZC4H2
